# Aldisin

Organism: Homo sapiens
Source: DSigDB
Evidence: ChEMBL activity

Targets (1):
- PTPN1 (protein tyrosine phosphatase non-receptor type 1)
